Organism: Homo sapiens
Source: Harmonizome dataset GeneRIF Biological Term Annotations
Set type: biological term
Association: gene-biological term associations from literature-supported statements describing functions of genes
Measurement: association by literature curation

Genes (11):
- TNFRSF10B (TNF receptor superfamily member 10b)
- TNFSF10 (TNF superfamily member 10)
- PRKCD (protein kinase C delta)
- BIRC5 (baculoviral IAP repeat containing 5)
- LRP6 (LDL receptor related protein 6)
- CDK1 (cyclin dependent kinase 1)
- MTOR (mechanistic target of rapamycin kinase)
- CASP3 (caspase 3)
- CCL2 (C-C motif chemokine ligand 2)
- XIAP (X-linked inhibitor of apoptosis)
- CASP2 (caspase 2)

Gene list: rottlerin
A chromenol that is 2,2-dimethyl-2H-chromene substituted by hydroxy groups at positions 5 and 7, a 3-acetyl-2,4,6-trihydroxy-5-methylbenzyl group at position 6 and a (1E)-3-oxo-1-phenylprop-1-en-3-yl group at position 8. A potassium channel opener, it is isolated from Mallotus philippensis. (Chemical Entities of Biological Interest Ontology, CHEBI_8899)
